Structure: lobula columnar neuron LC9
Species: Drosophila melanogaster
Database: Alliance of Genome Resources curated wild-type expression
Description: Lobula columnar neuron whose cell body is in the dorsal lateral cell body rind (Wu et al., 2016). It has processes spanning lobula layers 2-5B, with most synapses in layer 3 (Wu et al., 2016; Tanaka and Clark, 2022). The arbors in layers 3 and 4 contain presynaptic sites (Wu et al., 2016). Its arbors span approximately 20 optic columns, overlapping with other LC9 cells (Wu et al., 2016). Its axon fasciculates in the anterior optic tract and terminates in a dorsal and anterior glomerulus of the PVLP, medial to LC6 (Wu et al., 2016). There are around 150 cells of this type (Wu et al., 2016).
Identifier: FBbt:00100480
Synonyms: LC09; LC9; Lcn9
Parent terms: is a lobula columnar neuron; is a optic lobe wide-field columnar neuron

Genes expressed here (1):
- Ugt36D1 (UDP-glycosyltransferase family 36 member D1): (adult stage, in situ reporter) PMID:16802334; (adult stage, in situ reporter)
